Organism: Sus scrofa
Source: Gene Ontology annotations
Aspect: biological process
Evidence codes: IEA electronic annotation

Genes annotated directly (3):
- MGAT4D (MGAT4 family member D): involved in, IEA
- ACOT8 (acyl-CoA thioesterase 8): involved in, IEA
- MESD (mesoderm development LRP chaperone): involved in, IEA

Further genes annotated to more specific terms (5):
ITM2A, ADAM10, GDPD5, ITM2B, ITM2C

GO term: negative regulation of glycoprotein biosynthetic process
Any process that decreases the rate, frequency, or extent of the chemical reactions and pathways resulting in the formation of a glycoprotein, a protein that contains covalently bound glycose (i.e. monosaccharide) residues; the glycose occurs most commonly as oligosaccharide or fairly small polysaccharide but occasionally as monosaccharide.
Identifier: GO:0010561
Parent terms: is a negative regulation of macromolecule biosynthetic process; is a regulation of glycoprotein biosynthetic process; is a negative regulation of glycoprotein metabolic process
Regulates: negatively regulates glycoprotein biosynthetic process
Child terms with annotated genes: negative regulation of amyloid precursor protein biosynthetic process (5)
